# sarcosine dehydrogenase activity

Organism: Drosophila melanogaster
Source: Gene Ontology annotations
Aspect: molecular function
Evidence codes: IBA biological aspect of ancestor; IEA electronic annotation; ISS sequence or structural similarity

Catalysis of the reaction: sarcosine + H2O + electron-transfer flavoprotein = glycine + formaldehyde + reduced electron-transfer flavoprotein.

Genes annotated directly (1):
- Sardh (Sarcosine dehydrogenase): enables, IEA; ISS; IBA

Identifier: GO:0008480
Parent terms: is a oxidoreductase activity, acting on the CH-NH group of donors, flavin as acceptor
